Tfcp2l1 (transcription factor CP2-like 1)
Mus musculus, RegNetwork

Targets (1631):
0610005C13Rik, 0610038B21Rik, 1110036E04Rik, 1600029O15Rik, 1700008O03Rik, 1700012D01Rik, 1700028I16Rik, 1700030J22Rik, 1700030O20Rik, 1700031A10Rik, 1700036G14Rik, 1700056E22Rik, 1700067K01Rik, 1700084E18Rik, 1700092C10Rik, 1700096K18Rik, 1700101I11Rik, 1810012K16Rik, 1810019D21Rik, 1810034E14Rik, 1810062G17Rik, 2210039B01Rik, 2310020H05Rik, 2310022A10Rik, 2410124H12Rik,
2610528J11Rik, 2810013P06Rik, 2810405F15Rik, 3110001I22Rik, 3200001D21Rik, 4632427E13Rik, 4930405A21Rik, 4930406D18Rik, 4930453N24Rik, 4930503L19Rik, 4930515G01Rik, 4930599N23Rik, 4931406H21Rik, 4931419H13Rik, 4933406C10Rik, 6030468B19Rik, 6430571L13Rik, 6530402F18Rik, 6820408C15Rik, 8430429K09Rik, 9430038I01Rik, 9430041J12Rik, 9530082P21Rik, A330048O09Rik, A930012L18Rik,
AA415398, Aars2, Aasdhppt, Abca3, Abcc4, Abcg1, Ablim2, Abr, Acadsb, Ackr3, Acot11, Acot12, Acp2, Acsl3, Acsl6, Actg1, Actl6a, Actl7b, Actn4, Acvr1, Adam17, Adamts17, Adamtsl2, Adat3, Adcy6,
Adgrg1, Adhfe1, Adi1, Adnp, Adpgk, Afap1l1, Afdn, Agxt, Ahctf1, Ahsa1, Ak1, Akap11, Akap8, Akr1a1, Aldoa, Alk, Alkbh1, Ang, Ank1, Ankrd11, Ankrd12, Ankrd33b, Ankrd34a, Ankrd45, Ankrd9,
Anln, Anxa5, Anxa8, Ap2s1, Apc, Aplnr, Apoc1, Apol7d, Aqp3, Arap1, Arel1, Arglu1, Arhgap1, Arhgap17, Arhgap22, Arhgap42, Arhgap45, Arhgap8, Arid1a, Arid3a, Arl5b, Arl6, Arl6ip1, Armh1, Armh3,
Arpc1b, Arpc2, Arsg, Asf1a, Ash2l, Asic4, Asl, Asns, Ass1, Atad2b, Ate1, Atg101, Atg13, Atox1, Atp1a1, Atp23, Atp2c1, Atp6v0d1, Atp6v1f, Atp6v1h, Atp9a, Atraid, AW209491, Azin1, B230219D22Rik,
B330016D10Rik, B3gnt2, B3gnt3, B3gnt5, B3gnt7, B430010I23Rik, B4galt5, Bacc1, Bak1, BB014433, Bbs10, BC004004, BC020402, BC021614, BC021767, BC048609, BC049715, BC051537, BC060267, Bc1, Bcat1, Bcat2, Bche, Bcl2l2, Bclaf3,
Bfar, Blm, Blmh, Bltp3a, Blvrb, Bmp6, Bmpr1b, Bola1, Bptf, Brat1, Brd8, Btaf1, Btg1, C130074G19Rik, C330022C24Rik, C330024C12Rik, C77370, C80913, Ca14, Ca3, Cabin1, Cables2, Cadps2, Camk2a, Camk2g,
Camkmt, Camsap3, Cand1, Capns1, Casp6, Casp9, Casq2, Cavin1, Cbr3, Ccdc160, Ccdc17, Ccdc182, Ccdc183, Ccdc187, Ccdc92b, Ccdc97, Ccl17, Ccm2, Ccn2, Ccna1, Ccne1, Ccne2, Ccng1, Ccng2, Ccnl2,
Ccnt2, Ccnyl1, Ccsap, Cct8l1, Cd151, Cd37, Cd38, Cd55, Cd63, Cd79b, Cdc16, Cdc25c, Cdc42ep4, Cdc42se2, Cdh1, Cdhr1, Cdk7, Cdk8, Cdnf, Cdsn, Cebpa, Cebpe, Cebpg, Cecr2, Cep128,
Cep250, Cep55, Cept1, Ces2a, Cfap70, Cfap97d2, Cflar, Cfp, Chaf1a, Champ1, Chd4, Chmp2a, Chrna4, Chtop, Chuk, Cideb, Cimip1, Cimip3, Cisd1, Ckap2l, Ckm, Cks1b, Clcc1, Clcf1, Clcn2,
Clcn3, Cldn23, Cmklr2, Cmtm7, Cngb1, Coa7, Cobl, Commd5, Coro2b, Cox6a1, Cox8c, Cpeb1, Cpsf4l, Cpsf6, Cpt1a, Cptp, Crmp1, Csnk1a1, Cstb, Cstf2, Ctcf, Ctdsp2, Ctsf, Cul4a, Cuta,
Cxcr4, Cyb5b, Cyp2f2, Cyp2s1, Cyp2t4, Cyp39a1, Cyp8b1, D630029K05Rik, D630039A03Rik, Dact3, Dad1, Dalrd3, Dapk1, Dapl1, Dbf4, Dctn2, Ddr1, Ddx28, Deaf1, Deup1, Dexi, Dgka, Dhx30, Dhx32, Dicer1,
Dio3os, Dipk1b, Dipk2a, Disp3, Dixdc1, Dkk3, Dlec1, Dleu2, Dleu7, Dlg3, Dlgap4, Dll1, Dmap1, Dmrta2, Dmrtb1, Dnaaf5, Dnajc6, Dnmt3a, Dock10, Dok5, Dpf2, Dph3, Dppa3, Dqx1, Drap1,
Drc8, Drosha, Dtx2, Dusp10, Dusp6, Dync1i1, Dyrk2, E030011O05Rik, E130006D01Rik, E130018N17Rik, E130215H24Rik, E2f4, Ebf2, Ecd, Ect2, Edn2, Eeig1, Efcab10, Efemp1, Efna1, Efna4, Ehbp1l1, Ehmt1, Eif2ak3, Eif2b4,
Eif2b5, Eif4e2, Emb, Emc4, Emd, Emsy, Enoph1, Entrep2, Ep400, Ephb2, Ephb4, Eprn, Ercc1, Ercc2, Eri2, Erln, Erp44, Esrra, Esrrb, Esyt3, Etnk1, Etv4, Etv5, Ext1, Ezh2,
Ezr, Fabp12, Faf1, Fam110c, Fam114a1, Fam13c, Fam168b, Fam221b, Fam25a, Fam53a, Fam89b, Fanca, Fbln5, Fbxl12, Fbxl13, Fbxl16, Fbxl4, Fbxl9, Fbxo15, Fbxo36, Fbxo44, Fem1c, Fgf15, Fgf4, Fgg,
Ficd, Fkbp15, Fkbp3, Fkbp5, Fkbp7, Flot2, Flvcr2, Fn1, Fnbp4, Fndc3a, Fndc5, Folh1, Fos, Foxa1, Foxd3, Foxred1, Fxyd2, Fxyd4, Fzd4, Fzr1, Gabarapl2, Gabpb1, Gabpb2, Gabrr2, Galntl6,
Ganab, Gas6, Gatad2a, Gatad2b, Gcat, Gclc, Gclm, Gcnt2, Gde1, Gdf3, Gdpd5, Gen1, Gfy, Ggt6, Ggta1, Gipc2, Git1, Git2, Gjb5, Gjc1, Glt1d1, Gm10433, Gm10445, Gm11346, Gm11961,
Gm12530, Gm12992, Gm13363, Gm13580, Gm1976, Gm19784, Gm20556, Gm2176, Gm4532, Gm5424, Gm7367, Gm8615, Gm973, Gm9895, Gmfb, Gng3, Gnl1, Gnrh1, Gpat2, Gpcpd1, Gpr12, Gpr150, Gpr160, Gpr180, Gprc5a,
Gpt2, Gpx7, Grb7, Grcc10, Grhl2, Grhl3, Gsdmd, Gse1, Gstm1, Gtf2e1, Gtf2i, Gtf3c5, Gtse1, H2ac18, H2ac19, H2bc7, H3c14, H3c15, Hacd2, Hat1, Hax1, Hccs, Hcfc1, Hdac1, Hdac2,
Hebp1, Hells, Hes3, Higd1a, Hivep1, Hk1os, Hkdc1, Hmga1, Hmga1b, Hmgb2, Hmgcl, Hmgn1, Hmgn2, Hmgn5, Hmox1, Hnrnpab, Hnrnpdl, Hnrnpf, Homer3, Hook3, Hoxa3, Hoxc5, Hoxd1, Hps3, Hsh2d,
Hsp90aa1, Hspa14, Hspa1a, Hspa1b, Hspa1l, Hspb1, Hspb9, Htr2c, Htra2, Hunk, Icam1, Icam4, Icam5, Icmt, Ifitm10, Ift27, Igf2bp2, Igfbp2, Igsf21, Igsf3, Ikzf5, Il11ra1, Il15, Il17rc, Il3,
Il6st, Impact, Ing3, Ino80d, Ino80dos, Insl3, Insm1, Ints3, Ints6, Ipmk, Irf2bp2, Irf6, Itga5, Itgav, Itgb7, Itpa, Ivns1abp, Jkamp, Jmjd1c, Jmjd8, Jmy, Kansl3, Kat2a, Kat8, Kbtbd3,
Kcnb1, Kcnk16, Kcnk4, Kdm1a, Kdm6b, Kdm8, Khk, Kif26a, Kif3c, Kif4, Kif5a, Klc2, Klf5, Klf8, Klhdc7a, Klhl7, Klrg2, Kndc1, Krtap2-4, Krtdap, L1td1, L3mbtl2, Lactb, Lactb2, Laptm4b,
Laptm5, Lars2, Ldhal6b, Lekr1, Lemd1, Lhx1os, Lhx3, Lhx4, Lif, Lig3, Limk1, Litaf, Lmnb1, LOC100859962, LOC330599, LOC433944, Lonrf1, Lpar2, Lpar5, Lrch1, Lrrc8b, Lrrn4, Lsm4, Lsm6, Ltbp1,
Lvrn, Ly6g6d, Ly6g6e, Ly75, Lyn, Mael, Mageb3, Magel2, Malat1, Map3k7cl, Map3k9, Map4, Mapk4, Mapkapk3, Mapre3, Mark2, Mars2, Mat2b, Mb21d2, Mbd2, Mbd3, Mcemp1, Mcrip2, Mdk, Med1,
Med12, Med13, Med13l, Med14, Med16, Med17, Med18, Med19, Med21, Med23, Med24, Med25, Med26, Med27, Med28, Med29, Med30, Med4, Med6, Med7, Med8, Mef2b, Meis2, Mesp1, Mettl1,
Mettl23, Mettl24, Mettl26, Mfap1a, Mfsd11, Mga, Mgst3, Micos10, Micos13, Mid1, Mideas, Mif4gd, Mindy1, Mindy4, Mink1, Mir1195, Mir1247, Mir129-2, Mir130a, Mir182, Mir1893, Mir1900, Mir191, Mir1938, Mir1940,
Mir1942, Mir1943, Mir1949, Mir1950, Mir1952, Mir1960, Mir1967, Mir1981, Mir2136, Mir2139, Mir26a-2, Mir28c, Mir3074-1, Mir30f, Mir330, Mir339, Mir3470a, Mir378b, Mir381, Mir3961, Mir425, Mir451b, Mir487b, Mir5046, Mir505,
Mir5099, Mir5113, Mir5115, Mir5118, Mir5120, Mir5123, Mir5124a, Mir5126, Mir5128, Mir5135, Mir5136, Mir539, Mir546, Mir5709, Mir574, Mir599, Mir615, Mir6237, Mir6239, Mir6337, Mir6342, Mir6343, Mir6345, Mir6350, Mir6365,
Mir6371, Mir6375, Mir6380, Mir6383, Mir6385, Mir6395, Mir6398, Mir6407, Mir6408, Mir6409, Mir6415, Mir6420, Mir669n, Mir686, Mir704, Mir713, Mir759, Mir761, Mira, Mis12, Mllt10, mmu-let-7a-2-3p, mmu-let-7a-5p, mmu-let-7c-1-3p, mmu-let-7c-5p,
mmu-miR-100-3p, mmu-miR-100-5p, mmu-miR-10b-3p, mmu-miR-10b-5p, mmu-miR-1186a, mmu-miR-1247-3p, mmu-miR-1247-5p, mmu-miR-129-1-3p, mmu-miR-129-2-3p, mmu-miR-129-5p, mmu-miR-130a-3p, mmu-miR-130a-5p, mmu-miR-130b-3p, mmu-miR-130b-5p, mmu-miR-133a-3p, mmu-miR-133a-5p, mmu-miR-143-3p, mmu-miR-143-5p, mmu-miR-150-3p, mmu-miR-155-3p, mmu-miR-155-5p, mmu-miR-15b-3p, mmu-miR-15b-5p, mmu-miR-16-2-3p, mmu-miR-16-5p,
mmu-miR-181a-2-3p, mmu-miR-181a-5p, mmu-miR-181b-2-3p, mmu-miR-181b-5p, mmu-miR-181c-3p, mmu-miR-181c-5p, mmu-miR-181d-3p, mmu-miR-181d-5p, mmu-miR-182-3p, mmu-miR-182-5p, mmu-miR-183-3p, mmu-miR-183-5p, mmu-miR-191-3p, mmu-miR-191-5p, mmu-miR-1929-3p, mmu-miR-1929-5p, mmu-miR-1933-3p, mmu-miR-1933-5p, mmu-miR-1934-3p, mmu-miR-1934-5p, mmu-miR-193b-3p, mmu-miR-193b-5p, mmu-miR-1940, mmu-miR-1943-3p, mmu-miR-1943-5p,
mmu-miR-1948-3p, mmu-miR-1948-5p, mmu-miR-1957a, mmu-miR-1981-3p, mmu-miR-1981-5p, mmu-miR-1a-2-5p, mmu-miR-1a-3p, mmu-miR-1b-3p, mmu-miR-1b-5p, mmu-miR-206-3p, mmu-miR-206-5p, mmu-miR-211-3p, mmu-miR-211-5p, mmu-miR-216b-3p, mmu-miR-216b-5p, mmu-miR-219-2-3p, mmu-miR-219-5p, mmu-miR-223-3p, mmu-miR-223-5p, mmu-miR-224-3p, mmu-miR-224-5p, mmu-miR-23a-3p, mmu-miR-24-2-5p, mmu-miR-24-3p, mmu-miR-26a-2-3p,
mmu-miR-26a-5p, mmu-miR-27a-3p, mmu-miR-27a-5p, mmu-miR-301b-3p, mmu-miR-301b-5p, mmu-miR-3059-3p, mmu-miR-3059-5p, mmu-miR-3060-3p, mmu-miR-3060-5p, mmu-miR-3074-1-3p, mmu-miR-3074-5p, mmu-miR-3075-3p, mmu-miR-3075-5p, mmu-miR-3076-3p, mmu-miR-3076-5p, mmu-miR-3082-3p, mmu-miR-3082-5p, mmu-miR-3085-3p, mmu-miR-3085-5p, mmu-miR-3086-3p, mmu-miR-3086-5p, mmu-miR-3089-3p, mmu-miR-3089-5p, mmu-miR-3094-3p, mmu-miR-3094-5p,
mmu-miR-3095-3p, mmu-miR-3095-5p, mmu-miR-3096a-3p, mmu-miR-3096a-5p, mmu-miR-3097-3p, mmu-miR-3097-5p, mmu-miR-3098-3p, mmu-miR-3098-5p, mmu-miR-320-3p, mmu-miR-320-5p, mmu-miR-322-3p, mmu-miR-322-5p, mmu-miR-330-3p, mmu-miR-330-5p, mmu-miR-339-3p, mmu-miR-339-5p, mmu-miR-344b-3p, mmu-miR-344b-5p, mmu-miR-344d-1-5p, mmu-miR-344d-2-5p, mmu-miR-344d-3p, mmu-miR-344f-3p, mmu-miR-344f-5p, mmu-miR-3572-3p, mmu-miR-3572-5p,
mmu-miR-378a-3p, mmu-miR-378a-5p, mmu-miR-381-3p, mmu-miR-381-5p, mmu-miR-383-3p, mmu-miR-383-5p, mmu-miR-425-3p, mmu-miR-425-5p, mmu-miR-452-3p, mmu-miR-452-5p, mmu-miR-455-3p, mmu-miR-455-5p, mmu-miR-466f, mmu-miR-487b-3p, mmu-miR-487b-5p, mmu-miR-500-3p, mmu-miR-500-5p, mmu-miR-501-3p, mmu-miR-501-5p, mmu-miR-503-3p, mmu-miR-503-5p, mmu-miR-505-3p, mmu-miR-505-5p, mmu-miR-539-3p, mmu-miR-539-5p,
mmu-miR-544-3p, mmu-miR-544-5p, mmu-miR-551b-3p, mmu-miR-551b-5p, mmu-miR-5617-3p, mmu-miR-5617-5p, mmu-miR-574-3p, mmu-miR-574-5p, mmu-miR-592-3p, mmu-miR-592-5p, mmu-miR-615-3p, mmu-miR-615-5p, mmu-miR-6392-3p, mmu-miR-6392-5p, mmu-miR-652-3p, mmu-miR-652-5p, mmu-miR-6537-3p, mmu-miR-6537-5p, mmu-miR-6540-3p, mmu-miR-6540-5p, mmu-miR-673-3p, mmu-miR-673-5p, mmu-miR-676-3p, mmu-miR-676-5p, mmu-miR-680,
mmu-miR-684, mmu-miR-692, mmu-miR-702-3p, mmu-miR-702-5p, mmu-miR-708-3p, mmu-miR-708-5p, mmu-miR-744-3p, mmu-miR-744-5p, mmu-miR-875-3p, mmu-miR-875-5p, mmu-miR-883b-3p, mmu-miR-883b-5p, mmu-miR-96-3p, mmu-miR-96-5p, Mon1b, Mpc1, Mpzl2, Mrgbp, Mrpl15, Msh2, Msh6, Msl3l2, Msln, Msmo1, Mt2,
Mta1, Mta2, Mta3, Mterf3, Mthfsd, Mtif2, Mtmr11, Muc1, Mxra7, Myb, Mybl2, Mybpc2, Mybpc3, Mycn, Mymx, Myo9b, Mzb1, Naa35, Naa38, Naa50, Nadk2, Nadsyn1, Nagk, Nanog, Nap1l5,
Napepld, Nbn, Ncald, Ncaph2, Ncoa3, Ncoa5, Ndufaf3, Ndufb2, Ndufs4, Nectin2, Nek8, Neto1, Nfatc2, Nfe2l2, Nfkbiz, Nfya, Nhlh1, Nhlrc1, Nln, Nlrp10, Nmrk1, Noct, Nodal, Nol6, Npepps,
Npffr1, Npffr2, Nr0b1, Nr2e1, Nr4a1, Nradd, Nrarp, Nrip1, Nrp, Nscme3l, Nsg2, Nsun6, Nt5c2, Nt5dc1, Ntng2, Nuak2, Nucb1, Nudt1, Nudt4, Nup107, Nup35, Nxnl1, Nxph3, Nynrin, Oaf,
Obi1, Odad1, Odf2, Oga, Ogdh, Ogt, Olig2, Opa3, Or5m3b, Or7e177, Orc5, Osbpl6, Ost4, Ostm1, Otud3, Oxnad1, Oxt, P2rx4, Palm3, Paqr4, Paqr6, Pard6b, Parn, Parp1, Parp12,
Pawr, Pax9, Pcbp1, Pcdh8, Pcdhga1, Pcdhga11, Pcdhga9, Pcgf6, Pcid2, Pdik1l, Pdlim5, Pdss1, Pdzd11, Pdzk1ip1, Peg10, Pgm3, Pgrmc1, Phactr2, Phactr4, Phc1, Pheta1, Phf19, Phlda2, Phldb1, Phyhd1,
Pigl, Pip4k2c, Pkp2, Pla2g2c, Platr14, Plec, Plekhd1os, Plekhf2, Plekhh1, Plekhm3, Plet1, Plin3, Pllp, Plp2, Plpp3, Plscr4, Pmm1, Pnkp, Pnma8b, Pnpla2, Pnpla3, Pnpla6, Pogz, Polb, Poli,
Polr1f, Polr2b, Polr2c, Polr2h, Polr3d, Porcn, Pou4f2, Pou5f1, Ppdpf, Ppfia3, Pphln1, Ppib, Ppp1cb, Ppp1r14d, Ppp1r15b, Ppp1r16a, Ppp1r2, Ppp1r3c, Ppp2r5c, Ppwd1, Pramel13, Prdx1, Prdx2, Prima1, Prkdc,
Prmt6, Prmt9, Prr15l, Prr3, Prxl2a, Psmb5, Psmb6, Psmb9, Psmd13, Ptdss1, Ptdss2, Ptk2, Ptov1, Ptp4a1, Ptpa, Ptprcap, Pusl1, Qrich2, Qser1, Qtgal, R3hdml, Rab11fip4os2, Rab17, Rab3a, Rab6a,
Rabgap1, Rabggtb, Rabl3, Rac1, Rad17, Rad51, Rad52, Rad54l2, Ramp3, Ranbp3l, Rasl10a, Rbbp4, Rbbp5, Rbbp7, Rbks, Rbm14, Rbm18, Rbmx, Rcan3, Rcor1, Reep5, Rell1, Repin1, Retreg3, Rex1bd,
Rex2, Rfx2, Rfx5, Rfx7, Rfx8, Rgl2, Rgs22, Rhbdf1, Rhbdl3, Rif1, Rmp24, Rnase4, Rnasek, Rnf11, Rnf125, Rnf139, Rnf185, Rnf187, Rnf2, Rnf34, Rnf44, Rogdi, Rpa1, Rph3al, Rpia,
Rpl10a, Rpl18, Rpl19, Rpl36, Rpl7a, Rpl8, Rps15, Rps6ka1, Rrp8, Rspry1, Rsrc1, Rtkn, Rtl4, Rtn1, Rtn4, Rufy1, Ruvbl1, Ruvbl2, Rybp, S100a2, S1pr2, Sall1, Sall4, Samd1, Samd9l,
Sarm1, Sart1, Sat2, Satb2, Sbk2, Scamp4, Scarf1, Sccpdh, Scnn1a, Scrn1, Scube3, Scyl3, Sdk2, Sema4b, Sema6b, Sema6c, Sepsecs, Septin9, Serpinb6c, Serpine1, Serpine3, Sertad3, Setd1b, Setx, Sfi1,
Sfn, Sfr1, Sgf29, Sh2d3c, Sh2d4b, Sh3bgrl3, Sh3bp1, Sh3bp5l, Sh3gl1, Sh3gl3, Sh3pxd2a, Sh3tc1, Shbg, Shc1, She, Shisa2, Shisa4, Shisa5, Shox2, Shroom2, Siah1b, Sim2, Sin3a, Sirpa, Sirt3,
Six2, Six4, Skida1, Skil, Skp1, Slbp, Slc12a9, Slc15a1, Slc16a14, Slc16a6, Slc16a9, Slc19a1, Slc1a5, Slc25a1, Slc25a10, Slc25a11, Slc25a16, Slc25a27, Slc27a4, Slc29a1, Slc2a1, Slc30a10, Slc35e1, Slc38a9, Slc39a4,
Slc3a2, Slc41a1, Slc43a2, Slc44a2, Slc45a3, Slc4a8, Slc60a2-ps1, Slc6a3, Slc72a1, Slco4a1, Smad1, Smad7, Smarca4, Smarca5, Smarcb1, Smarcc1, Smarcc2, Smarcd1, Smarcd2, Smarce1, Smc6, Smim17, Smpd5, Smpdl3b, Snapc3,
Sncg, Snora47, Snora74a, Snord15b, Snord45b, Snord45c, Snord61, Snrpn, Snurf, Snx18, Socs1, Sos1, Sowahb, Sp2, Spata22, Spata24, Spata25, Spata2l, Spata3, Spata31d1b, Spc25, Spef1, Sphk2, Spint1, Spmip1,
Sppl3, Sprtn, Spry4, Sptb, Srarp, Srd5a3, Srgap1, Srp19, Srpra, Ss18l1, Ssbp3, Sspo, Sstr3, St3gal2, Stk38, Stk38l, Stmn3, Ston1, Supt16, Susd2, Sv2c, Sycp1, Syk, Syne1, T2,
Taf10, Taf3, Taf5l, Taf6, Taf9, Tafa3, Tafa4, Tafa5, Tagln2, Taok3, Tap1, Tbp, Tbrg1, Tbx15, Tbx2, Tbx3os1, Tcea1, Tcea2, Tcf19, Tcf25, Tcf7l2, Tcte2, Tdrd3, Terf2, Tex261,
Tex264, Tfap2c, Tfcp2, Tfcp2l1, Tfeb, Tgds, Tgfb3, Thumpd2, Timd5, Tinagl1, Tjap1, Tjp3, Tk1, Tlcd1, Tmbim1, Tmbim4, Tmc8, Tmcc1, Tmcc2, Tmco4, Tmco6, Tmem115, Tmem117, Tmem130, Tmem135,
Tmem141, Tmem160, Tmem171, Tmem229a, Tmem39a, Tmem40, Tmem47, Tmem53, Tmem9, Tmf1, Tmtc3, Tnfrsf10b, Tnrc6a, Tomm5, Top2a, Tor1a, Tpd52l1, Tpra1, Tpx2, Traf1, Trappc10, Trerf1, Trim33, Trim34a, Trim41,
Trim59, Trim6, Trim72, Triml2, Trip12, Trip4, Trmt1, Trp63, Trpm1, Trrap, Tsc22d1, Tshz3, Tspo, Tspyl1, Ttc1, Ttc12, Ttc19, Ttc34, Ttll11, Ttll13, Ttyh3, Tubb4b, Tubg1, Tyms, Tzmp1,
Uba2, Uba52, Ubald2, Ubap2l, Ube2b, Ube2m, Ube2r2, Ubp1, Ubqln4, Ubtd2, Ubtf, Ubxn1, Ubxn10, Ugdh, Uimc1, Ulk3, Unk, Upp1, Uqcc5, Urb2, Usp1, Usp12, Usp2, Usp22, Usp26,
Usp29, Utp14b, Vamp2, Vars2, Vbp1, Vcp, Vdr, Vipas39, Vps72, Vrtn, Vsx1, Vsx2, Wbp11, Wdr47, Wdr5, Wdr95, Wfdc2, Wipf2, Wipi1, Wiz, Wwc2, Wwp1, Wwtr1, Xkr5, Xpa,
Xpo1, Xpo6, Xrcc1, Xrcc5, Xrcc6, Yeats2, Yeats4, Ywhah, Zbed3, Zbtb37, Zbtb47, Zbtb48, Zbtb9, Zc3h10, Zc3h12a, Zcchc3, Zcchc8, Zcchc9, Zdhhc14, Zfand4, Zfand5, Zfp143, Zfp217, Zfp219, Zfp27,
Zfp324, Zfp341, Zfp37, Zfp385a, Zfp408, Zfp462, Zfp536, Zfp54, Zfp568, Zfp57, Zfp60, Zfp600, Zfp64, Zfp655, Zfp672, Zfp687, Zfp703, Zfp825, Zfp85os, Zfp866, Zfp937, Zfp948, Zfp979, Zfpm1, Zkscan1,
Zkscan17, Zmiz1, Zmym4, Zmynd10, Zscan2, Zzz3
